Relations of Homo sapiens IGKV1D-33 in curated interaction databases, through Pathway Commons

IGKV1D-33 interacts with METTL14 (IntAct) [PMID 29507755]; METTL3 (IntAct) [PMID 29507755]; WTAP (IntAct) [PMID 29507755].